Organism: Caenorhabditis elegans
Source: WormEnrichr library GO Biological Process GeneRIF
Set type: genes linked to the term through PubMed papers that mention both

Genes (9):
chst-1 hse-5 lon-2 mir-79 nid-1 sdn-1 unc-40 unc-52 unc-6

Gene list: proteoglycan biosynthetic process (GO:0030166)
